Organism: Rattus norvegicus
Source: miRDB v6.0
Method: targets predicted by MirTarget, scored from 50 to 100; a score above 80 is most likely real

Predicted targets, score 80 to 90 (24):
Agmo, Ccr10, Ceacam19, Ces2g, Crot, Dbr1, Dock7, Dynlt1, Gmfb, Klhl14, Lgr4, Mdga2, Mtf2, Naf1, Nup160, Prc1, Ptbp3, Sftpa1, Sinhcaf, Tmem185a, Topors, Trhr, Ube2a, Usp9x

Predicted targets, score 90 to 100 (8):
Ptprj, Cyp3a18, Cdadc1, Anks1b, Ralgapa1, Lpin3, Itgb6, Mcemp1

microRNA: rno-miR-15b-3p
